Organism: Homo sapiens
Source: miEAA, miRTarBase mature

microRNAs (1):
hsa-miR-26b-5p

microRNA set: ADAM29
